Humulus lupulus: curated Gene Ontology annotations
Source: UniProt-GOA
Evidence codes: EXP inferred from experiment; IC inferred by curator; IDA direct assay; IEP expression pattern; IPI physical interaction; ISS sequence or structural similarity

cytoplasm (cellular component, GO:0005737)
- chs_H1 (Chalcone synthase H1): located in, IDA PMID:29760092
- chs_H1-1539 (Chalcone synthase H2): located in, ISS
- CHIL2 (Chalcone isomerase-like protein 2): located in, IDA PMID:29760092
- OMT1 (Desmethylxanthohumol 6'-O-methyltransferase): located in, IDA PMID:29760092
- chs_H1-132 (Chalcone synthase H2): located in, ISS
- CCL1 (4-coumarate--CoA ligase CCL1): located in, IDA PMID:29760092
- OMT2 (Xanthohumol 4-O-methyltransferase): located in, ISS
- chs_H1-211 (Chalcone synthase H3): located in, ISS
- CHIL1 (Chalcone isomerase-like protein 1): located in, IDA PMID:29760092

cytosol (cellular component, GO:0005829)
- CCL6 (Probable CoA ligase CCL6): located in, ISS
- CCL8 (Probable CoA ligase CCL8): located in, IDA PMID:23300257
- CCL10 (Probable CoA ligase CCL10): located in, ISS
- CCL3 (Acetate--CoA ligase CCL3): located in, ISS
- CCL9 (Probable CoA ligase CCL9): located in, ISS
- CCL13 (Probable CoA ligase CCL13): located in, ISS
- CCL11 (Probable CoA ligase CCL11): located in, ISS
- CCL1: located in, ISS
- CCL2 (Isovalerate--CoA ligase CCL2): located in, IDA PMID:23300257
- CCL12 (Probable CoA ligase CCL12): located in, ISS
- CCL4 (2-methylpropanoate--CoA ligase CCL4): located in, IDA PMID:23300257
- CCL7 (Probable CoA ligase CCL7): located in, ISS
- CCL5 (Probable CoA ligase CCL5): located in, ISS

mitochondrion (cellular component, GO:0005739)
- TE4 (Acyl-coenzyme A thioesterase 4, mitochondrial): located in, IDA PMID:23300257
- BCAT1 (Branched-chain amino acid aminotransferase 1, mitochondrial): located in, EXP PMID:23347725

plastid (cellular component, GO:0009536)
- PT1L (2-acylphloroglucinol 4-prenyltransferase): located in, EXP PMID:25564559
- A0A0B4ZTQ2 (2-acyl-4-prenylphloroglucinol 6-prenyltransferase, chloroplastic): located in, EXP PMID:25564559

2-methylbutanoate-CoA ligase activity (molecular function, GO:0043759)
- CCL3: enables, IDA PMID:23300257
- CCL4: enables, IDA PMID:23300257

4-coumarate-CoA ligase activity (molecular function, GO:0016207)
- CCL1: enables, IDA PMID:23300257

AMP dimethylallyltransferase activity (molecular function, GO:0009824)
- AIPT (Adenylate isopentenyltransferase): enables, IDA PMID:15381407

ATP/ADP dimethylallyltransferase activity (molecular function, GO:0052622)
- AIPT: enables, EXP PMID:15381407

CoA-ligase activity (molecular function, GO:0016405)
- CCL6: enables, ISS
- CCL8: enables, ISS
- CCL10: enables, ISS
- CCL3: enables, IDA PMID:23300257
- CCL9: enables, ISS
- CCL13: enables, ISS
- CCL11: enables, ISS
- CCL1: enables, IDA PMID:23300257
- CCL2: enables, IDA PMID:23300257
- CCL12: enables, ISS
- CCL4: enables, IDA PMID:23300257
- CCL7: enables, ISS
- CCL5: enables, ISS

L-isoleucine:2-oxoglutarate transaminase activity (molecular function, GO:0052656)
- BCAT2 (Branched-chain amino acid aminotransferase 2, chloroplastic): enables, EXP PMID:23347725
- BCAT1: enables, EXP PMID:23347725

L-leucine:2-oxoglutarate transaminase activity (molecular function, GO:0052654)
- BCAT2: enables, EXP PMID:23347725
- BCAT1: enables, EXP PMID:23347725

L-valine:2-oxoglutarate transaminase activity (molecular function, GO:0052655)
- BCAT2: enables, EXP PMID:23347725
- BCAT1: enables, EXP PMID:23347725

acetyl-CoA synthetase activity (molecular function, GO:0003987)
- CCL3: enables, IDA PMID:23300257

acyltransferase activity, transferring groups other than amino-acyl groups (molecular function, GO:0016747)
- chs_H1: enables, IDA

alpha-humulene synthase activity (molecular function, GO:0080017)
- B6SCF5 (Alpha-humulene synthase): enables, EXP PMID:18775972

chalcone isomerase activity (molecular function, GO:0045430)
- CHIL2: enables, ISS
- CHIL1: enables, ISS

germacrene-A synthase activity (molecular function, GO:0034005)
- B6SCF6 (Germacrene-A synthase): enables, EXP PMID:18775972

isoliquiritigenin 2'-O-methyltransferase activity (molecular function, GO:0033802)
- OMT2: enables, EXP PMID:18223037

medium-chain fatty acid-CoA ligase activity (molecular function, GO:0031956)
- CCL3: enables, IDA PMID:23300257
- CCL2: enables, IDA PMID:23300257
- CCL4: enables, IDA PMID:23300257

myrcene synthase activity (molecular function, GO:0050551)
- B6SCF4 (Myrcene synthase, chloroplastic): enables, EXP PMID:18775972

naringenin-chalcone synthase activity (molecular function, GO:0016210)
- chs_H1: enables, IDA; enables, EXP PMID:29760092
- VPS (Phloroisovalerophenone synthase): enables, EXP PMID:15170123

phloroisovalerophenone synthase activity (molecular function, GO:0050634)
- chs_H1: enables, EXP PMID:15170123
- VPS: enables, EXP PMID:10336650; enables, EXP PMID:11272819; enables, EXP PMID:15170123

propionate-CoA ligase activity (molecular function, GO:0050218)
- CCL3: enables, IDA PMID:23300257
- CCL4: enables, IDA PMID:23300257

protein binding (molecular function, GO:0005515)
- chs_H1: enables, IPI with UniProtKB:A0A2U7XUE3 PMID:29760092
- PT1L: enables, IPI with UniProtKB:A0A2U7XUE3 PMID:29760092
- CHIL2: enables, IPI with UniProtKB:Q9FEY5 PMID:29760092; enables, IPI with UniProtKB:A0A0B5A051 PMID:29760092

isopentenyl adenine biosynthetic process (biological process, GO:0034265)
- AIPT: involved in, IC PMID:15381407

response to UV-A (biological process, GO:0070141)
- chs_H1: involved in, IEP PMID:17002429

secondary metabolic process (biological process, GO:0019748)
- chs_H1: involved in, IDA
